# 1-AMINO-4-HYDROXYANTHRAQUINONE CTD 00003422

Organism: Homo sapiens
Source: Enrichr library DSigDB
Set type: genes related to a drug: targets, kinase assay hits, perturbation signatures and literature links
Resource: http://tanlab.ucdenver.edu/DSigDB/DSigDBv1.0/

Genes (47):
- IL1B (interleukin 1 beta)
- EHMT2 (euchromatic histone lysine methyltransferase 2)
- POLB (DNA polymerase beta)
- NCOA1 (nuclear receptor coactivator 1)
- PTPN5 (protein tyrosine phosphatase non-receptor type 5)
- PAFAH1B2 (platelet activating factor acetylhydrolase 1b catalytic subunit 2)
- NPY1R (neuropeptide Y receptor Y1)
- SENP8 (SUMO peptidase family member, NEDD8 specific)
- GSTO1 (glutathione S-transferase omega 1)
- LYPLA2 (lysophospholipase 2)
- KDM4A (lysine demethylase 4A)
- NR0B1 (nuclear receptor subfamily 0 group B member 1)
- PAFAH1B3 (platelet activating factor acetylhydrolase 1b catalytic subunit 3)
- BCL2L1 (BCL2 like 1)
- NPY2R (neuropeptide Y receptor Y2)
- MLLT3 (MLLT3 super elongation complex subunit)
- MCL1 (MCL1 apoptosis regulator, BCL2 family member)
- XIAP (X-linked inhibitor of apoptosis)
- NCOA2 (nuclear receptor coactivator 2)
- ESR1 (estrogen receptor 1)
- NCOA3 (nuclear receptor coactivator 3)
- NCF1 (neutrophil cytosolic factor 1)
- POLI (DNA polymerase iota)
- FEN1 (flap structure-specific endonuclease 1)
- BAZ2B (bromodomain adjacent to zinc finger domain 2B)
- RBBP8 (RB binding protein 8, endonuclease)
- PABPC1 (poly(A) binding protein cytoplasmic 1)
- GLS (glutaminase)
- SIX1 (SIX homeobox 1)
- WRN (WRN RecQ like helicase)
- DNMT1 (DNA methyltransferase 1)
- TRA (T cell receptor alpha locus)
- CTDSP1 (CTD small phosphatase 1)
- GRK2 (G protein-coupled receptor kinase 2)
- HPGD (15-hydroxyprostaglandin dehydrogenase)
- PAFAH2 (platelet activating factor acetylhydrolase 2)
- PPME1 (protein phosphatase methylesterase 1)
- PLEC (plectin)
- PREPL (prolyl endopeptidase like)
- LYPLA1 (lysophospholipase 1)
- POLK (DNA polymerase kappa)
- BLM (BLM RecQ like helicase)
- PADI4 (peptidyl arginine deiminase 4)
- EIF4G1 (eukaryotic translation initiation factor 4 gamma 1)
- PPARG (peroxisome proliferator activated receptor gamma)
- POLH (DNA polymerase eta)
- PLA2G7 (phospholipase A2 group VII)
